GO0007420 brain development
Homo sapiens, miEAA, miRWalk GO mature

microRNAs (157):
hsa-miR-1229-3p, hsa-miR-10b-5p, hsa-miR-372-3p, hsa-miR-205-5p, hsa-miR-125a-5p, hsa-miR-99b-5p, hsa-miR-877-5p, hsa-miR-1303, hsa-miR-421, hsa-miR-31-5p, hsa-miR-375-3p, hsa-miR-769-3p, hsa-miR-20a-3p, hsa-miR-615-3p, hsa-miR-224-5p, hsa-miR-23a-3p, hsa-miR-106b-5p, hsa-miR-1260b, hsa-miR-199a-3p, hsa-miR-19b-3p, hsa-miR-17-5p, hsa-miR-760, hsa-miR-128-3p, hsa-miR-34c-5p, hsa-miR-671-5p,
hsa-miR-1245a, hsa-miR-505-3p, hsa-miR-532-3p, hsa-miR-141-3p, hsa-miR-16-5p, hsa-miR-33b-5p, hsa-let-7c-5p, hsa-miR-96-5p, hsa-miR-129-5p, hsa-miR-145-5p, hsa-miR-196b-5p, hsa-miR-130b-3p, hsa-miR-34b-3p, hsa-miR-25-3p, hsa-let-7e-5p, hsa-mir-877, hsa-miR-3620-3p, hsa-miR-24-3p, hsa-miR-221-3p, hsa-miR-215-5p, hsa-miR-331-3p, hsa-miR-196a-5p, hsa-miR-181b-5p, hsa-miR-184, hsa-miR-18a-3p,
hsa-miR-17-3p, hsa-miR-378a-5p, hsa-miR-1301-3p, hsa-miR-1296-5p, hsa-miR-429, hsa-let-7i-5p, hsa-miR-30b-5p, hsa-miR-296-3p, hsa-miR-324-3p, hsa-miR-98-5p, hsa-miR-7-5p, hsa-miR-342-3p, hsa-miR-590-3p, hsa-miR-103a-3p, hsa-miR-212-3p, hsa-miR-374a-5p, hsa-miR-744-5p, hsa-miR-107, hsa-miR-484, hsa-miR-1226-3p, hsa-miR-758-3p, hsa-miR-93-5p, hsa-miR-100-5p, hsa-miR-125b-5p, hsa-miR-93-3p,
hsa-miR-92a-3p, hsa-miR-23b-3p, hsa-miR-192-5p, hsa-miR-206, hsa-miR-92b-3p, hsa-miR-30a-5p, hsa-miR-320a-3p, hsa-miR-218-5p, hsa-miR-222-3p, hsa-miR-302b-3p, hsa-miR-133b, hsa-miR-101-3p, hsa-miR-342-5p, hsa-miR-30c-5p, hsa-miR-148b-3p, hsa-miR-339-5p, hsa-miR-181c-5p, hsa-miR-26a-5p, hsa-miR-106a-5p, hsa-miR-335-5p, hsa-let-7b-5p, hsa-miR-19a-3p, hsa-miR-374b-5p, hsa-miR-378a-3p, hsa-miR-3144-3p,
hsa-miR-149-5p, hsa-miR-15b-5p, hsa-miR-183-5p, hsa-miR-877-3p, hsa-miR-340-5p, hsa-miR-133a-3p, hsa-miR-940, hsa-miR-29a-3p, hsa-miR-150-5p, hsa-miR-326, hsa-miR-562, hsa-miR-455-3p, hsa-miR-186-5p, hsa-miR-3176, hsa-miR-130a-3p, hsa-miR-18a-5p, hsa-miR-26b-5p, hsa-miR-200c-3p, hsa-miR-210-3p, hsa-let-7f-5p, hsa-miR-138-5p, hsa-miR-20a-5p, hsa-miR-302c-3p, hsa-miR-200a-3p, hsa-miR-590-5p,
hsa-miR-155-5p, hsa-miR-324-5p, hsa-let-7a-5p, hsa-miR-22-3p, hsa-miR-10a-5p, hsa-miR-146a-5p, hsa-miR-142-3p, hsa-miR-449b-5p, hsa-miR-27b-3p, hsa-miR-122-5p, hsa-miR-101-5p, hsa-miR-124-3p, hsa-miR-204-5p, hsa-miR-29c-3p, hsa-miR-361-5p, hsa-miR-449a, hsa-miR-9-5p, hsa-miR-370-3p, hsa-miR-379-5p, hsa-miR-1307-3p, hsa-miR-33a-5p, hsa-miR-21-5p, hsa-miR-181a-5p, hsa-miR-1236-3p, hsa-miR-193b-3p,
hsa-miR-197-3p, hsa-miR-34b-5p, hsa-miR-200b-3p, hsa-miR-328-3p, hsa-miR-34a-5p, hsa-miR-32-5p, hsa-miR-1-3p
